Hypertensive heart disease
Homo sapiens, Enrichr library PheWeb 2019

Set type: genes mapped to variants associated with a trait
Resource: http://pheweb.sph.umich.edu/

Genes (9):
- EBF1 (EBF transcription factor 1)
- AL133373.1
- AHI1 (Abelson helper integration site 1)
- SETBP1 (SET binding protein 1)
- RUNDC3B (RUN domain containing 3B)
- ARHGAP36 (Rho GTPase activating protein 36)
- NMT1 (N-myristoyltransferase 1)
- DCAKD (dephospho-CoA kinase domain containing)
- ERBB4 (erb-b2 receptor tyrosine kinase 4)
